Organism: Homo sapiens
Source: DisGeNET, all sources
Class: Disease or Syndrome; Congenital Abnormality

Score 0.1 to 0.3 (6):
CC2D2A, RPGRIP1L, B9D1, MKS1, TMEM67, TBC1D32

Score below 0.1, mostly text-mined (25):
NEK8, PRKD1, HNF1B, NPHP3, GLIS2, AGT, ARF4, MTOR, HIF1A, IL6, PKD2, TFAP2A, TNF, STX11, CPQ, KIF3A, GPSM1, INVS, IFT25, XPNPEP3, DNAAF1, GLIS3, CYS1, ANKS6, MIR17HG

Disease: Congenital cystic kidney disease
UMLS: C0311245
